Gene list: plk-1
Species: Caenorhabditis elegans
Database: WormEnrichr library PPI Hubs BioGRID 2018
Set type: interaction partners of the named gene

Genes (16):
- asp-2 (Peptidase A1 domain-containing protein)
- F46B6.5 (LisH domain-containing protein)
- grif-1 (RING-type domain-containing protein)
- npp-11 (Nsp1_C domain-containing protein)
- cpz-1 (Cathepsin Z-1)
- npp-19 (Nucleoporin NUP35)
- sas-4 (Spindle assembly abnormal protein 4)
- ZK809.5 (Cilia- and flagella-associated protein 157)
- pqn-59 (Prion-like (glutamine/asparagine-rich) domain bearing protein pqn-59)
- mesp-1 (MEiotic SPindle)
- spat-1 (Protein aurora borealis)
- bub-1 (Mitotic checkpoint serine/threonine-protein kinase bub-1)
- knl-2 (Kinetochore null protein 2)
- kca-1 (Kinesin Cargo Adaptor)
- noca-1 (Non-centrosomal microtubule array protein 1)
- spd-2 (Spindle-defective protein 2)
